Structure: SP1 neuron
Species: Drosophila melanogaster
Database: Alliance of Genome Resources curated wild-type expression
Description: Bilaterally paired neuron of the embryo/larva. Each (?) abdominal segment contains a pair of SP1 neurons with an axon that crosses the ventral midline as part of the anterior commissure, wraps around the cell body of its contralateral partner and then extends anteriorly as part of the longitudinal connective. During development, these axons pioneer the anterior commissure and longitudinal connectives.
Identifier: FBbt:00001367
Parent terms: is a pioneer neuron; is a larval CNS neuron

Genes expressed here (6):
- cno (canoe): (embryonic stage 14, immunohistochemistry) PMID:22815517
- futsch (futsch): (embryonic stage, protein expression) PMID:11793359
- Fas2 (Fasciclin 2): (embryonic stage, protein expression) PMID:11793359
- Phm (Peptidylglycine-alpha-hydroxylating monooxygenase): (third instar larval stage, immunohistochemistry) PMID:16870731
- Trhn (Tryptophan hydroxylase neuronal): (adult stage, immunohistochemistry) PMID:20177707
- dimm (dimmed): (third instar larval stage, immunohistochemistry) PMID:16870731; (third instar larval stage, RNA in situ) PMID:16870731
